GO term: positive regulation of programmed cell death
Species: Macaca mulatta
Database: Gene Ontology annotations
Description: Any process that activates or increases the frequency, rate or extent of programmed cell death, cell death resulting from activation of endogenous cellular processes.
Identifier: GO:0043068
Synonyms: up regulation of programmed cell death; up-regulation of programmed cell death; upregulation of programmed cell death
Parent terms: is a regulation of programmed cell death; is a positive regulation of cellular process
Regulates: positively regulates programmed cell death
Child terms with annotated genes: induction of programmed cell death (1); positive regulation of apoptotic process (315); positive regulation of programmed necrotic cell death (5); positive regulation of ferroptosis (10); positive regulation of hydrogen peroxide-mediated programmed cell death (1); positive regulation of autophagic cell death (1)
Aspect: biological process
Further genes annotated only to more specific terms: 324
Evidence codes: IEA electronic annotation

Genes annotated directly: involved in, IEA (6):
- LOC699292
- LRRK2 (leucine rich repeat kinase 2)
- RIPK1 (receptor interacting serine/threonine kinase 1)
- SARM1 (sterile alpha and TIR motif containing 1)
- TNF (tumor necrosis factor)
- AIFM1 (apoptosis inducing factor mitochondria associated 1)
